microRNA set: positive regulation of protein polymerization
Species: Homo sapiens
Database: miEAA, miRPathDB GO Biological process mature

microRNAs (19):
hsa-miR-337-5p hsa-miR-196b-5p hsa-miR-27a-3p hsa-miR-146a-5p hsa-miR-200c-3p hsa-miR-425-3p hsa-miR-34c-5p hsa-miR-34a-5p hsa-miR-153-3p hsa-miR-21-5p hsa-miR-221-3p hsa-miR-2467-5p hsa-miR-133b hsa-miR-3186-3p hsa-miR-25-3p hsa-miR-487a-3p hsa-miR-200b-3p hsa-miR-448 hsa-miR-429
